GO term: coreceptor activity
Species: Homo sapiens
Database: Gene Ontology annotations
Description: Combining with an extracellular or intracellular messenger, and in cooperation with a nearby primary receptor, initiating a change in cell activity.
Identifier: GO:0015026
Parent terms: is a signaling receptor activity
Aspect: molecular function
Evidence codes: IBA biological aspect of ancestor; IC inferred by curator; IDA direct assay; IEA electronic annotation; IMP mutant phenotype; IPI physical interaction; ISS sequence or structural similarity; NAS non-traceable author statement; TAS traceable author statement

Genes annotated directly (63):
- RYK (receptor like tyrosine kinase): enables, TAS (part of Wnt signaling pathway, planar cell polarity pathway) PMID:24431302
- CD4 (CD4 molecule): enables, IDA (part of T cell receptor signaling pathway; occurs in CD4-positive, alpha-beta T cell; occurs in plasma membrane) PMID:2823150; IDA (part of T cell receptor signaling pathway; occurs in CD4-positive, alpha-beta T cell; occurs in plasma membrane; directly positively regulates protein tyrosine kinase activity) PMID:2823150; NAS PMID:8512039; TAS PMID:8674120; 1 more
- ZP2 (zona pellucida glycoprotein 2): enables, TAS PMID:8385033
- NRP1 (neuropilin 1): enables, TAS PMID:21245381
- IL2RG (interleukin 2 receptor subunit gamma): enables, IDA (part of interleukin-9-mediated signaling pathway; occurs in plasma membrane; directly positively regulates protein tyrosine kinase activity) PMID:18829468; IDA (part of interleukin-2-mediated signaling pathway) PMID:7568005; IDA PMID:8026467; IDA (part of interleukin-7-mediated signaling pathway; occurs in plasma membrane) PMID:8128231; 1 more
- CSF2RB (colony stimulating factor 2 receptor subunit beta): enables, IDA PMID:7957082; IDA (part of interleukin-3-mediated signaling pathway) PMID:8649415
- LBP (lipopolysaccharide binding protein): enables, IPI with UniProtKB:Q9R3N6 (has input CD14) PMID:15294986
- TMIGD2 (transmembrane and immunoglobulin domain containing 2): enables, IDA PMID:23784006
- ITGA4 (integrin subunit alpha 4): enables, TAS PMID:23125415
- GPC6 (glypican 6): enables, NAS (part of Wnt signaling pathway, planar cell polarity pathway) PMID:24431302
- CD86 (CD86 molecule): enables, NAS PMID:9915850
- ITGB6 (integrin subunit beta 6): enables, IDA PMID:22278742
- LRP5 (LDL receptor related protein 5): enables, IPI with UniProtKB:P04426 (has input WNT1; part of canonical Wnt signaling pathway) PMID:11336703; NAS (part of Wnt signaling pathway, planar cell polarity pathway) PMID:24431302; IEA
- OSMR (oncostatin M receptor): enables, IDA (part of cytokine-mediated signaling pathway; occurs in plasma membrane; has input JAK1; directly positively regulates protein tyrosine kinase activity) PMID:15627637; IEA
- RAMP3 (receptor activity modifying protein 3): enables, IDA (part of adrenomedullin receptor signaling pathway; has input CALCRL; directly positively regulates adrenomedullin receptor activity) PMID:17916776; IDA (part of amylin receptor 3 signaling pathway; has input CALCR) PMID:35324283; IEA; IBA
- FCRL1 (Fc receptor like 1): enables, IDA PMID:15479727
- IL20RA (interleukin 20 receptor subunit alpha): enables, IC (occurs in plasma membrane) PMID:14580208
- NECTIN2 (nectin cell adhesion molecule 2): enables, TAS PMID:9657005
- CD8B (CD8 subunit beta): enables, NAS PMID:11131152; IEA
- IL18RAP (interleukin 18 receptor accessory protein): enables, IDA (part of interleukin-18-mediated signaling pathway; occurs in plasma membrane) PMID:25500532
- ROR1 (ROR family WNT receptor 1): enables, TAS (part of Wnt signaling pathway, planar cell polarity pathway) PMID:24431302; IEA
- NECTIN1 (nectin cell adhesion molecule 1): enables, TAS PMID:9616127
- CDON (cell adhesion associated, oncogene regulated): enables, IMP (part of smoothened signaling pathway) PMID:21802063
- IL12RB1 (interleukin 12 receptor subunit beta 1): enables, IDA (part of interleukin-23-mediated signaling pathway; directly positively regulates protein tyrosine kinase activity) PMID:29287995
- ERBB2 (erb-b2 receptor tyrosine kinase 2): enables, ISS (occurs in osteoblast; part of semaphorin-plexin signaling pathway; has input PLXNB1); IEA
- ITGAV (integrin subunit alpha V): enables, IDA PMID:22278742; TAS PMID:23125415
- CXCR6 (C-X-C motif chemokine receptor 6): enables, TAS PMID:9166430; IEA
- IL1RAP (interleukin 1 receptor accessory protein): enables, IDA (occurs in plasma membrane; has input TOLLIP; directly positively regulates molecular adaptor activity) PMID:10854325; IDA (occurs in plasma membrane; directly positively regulates molecular adaptor activity) PMID:10854325
- CD19 (CD19 molecule): enables, IDA PMID:29523808
- HJV (hemojuvelin BMP co-receptor): enables, IDA PMID:16604073; IBA; IEA
- CD80 (CD80 molecule): enables, NAS PMID:9915850; IEA
- GPR15 (G protein-coupled receptor 15): enables, IDA PMID:15650194
- IL2RB (interleukin 2 receptor subunit beta): enables, IDA (part of interleukin-2-mediated signaling pathway; occurs in plasma membrane; has input JAK1; directly positively regulates protein tyrosine kinase activity; directly positively regulates coreceptor activity) PMID:7973659; IDA (directly positively regulates protein tyrosine kinase activity; directly positively regulates coreceptor activity) PMID:8026467
- CXCR4 (C-X-C motif chemokine receptor 4): enables, TAS PMID:10754293
- TGFBR3 (transforming growth factor beta receptor 3): enables, IDA PMID:10746731
- RAMP2 (receptor activity modifying protein 2): enables, IDA (part of adrenomedullin receptor signaling pathway; has input CALCRL; directly positively regulates adrenomedullin receptor activity) PMID:17916776; IDA (part of amylin receptor 2 signaling pathway; has input CALCR) PMID:35324283; IEA; ISS; 1 more
- CCR8 (C-C motif chemokine receptor 8): enables, TAS PMID:9417093
- LILRA4 (leukocyte immunoglobulin like receptor A4): enables, IDA PMID:16735691
- ACVR2A (activin A receptor type 2A): enables, IDA PMID:10746731
- RGMA (repulsive guidance molecule BMP co-receptor a): enables, IBA; IEA
- IL17RC (interleukin 17 receptor C): enables, IDA (part of interleukin-17A-mediated signaling pathway; occurs in plasma membrane; has input TRAF3IP2; directly positively regulates ubiquitin protein ligase activity) PMID:20554964
- GHSR (growth hormone secretagogue receptor): enables, ISS; IEA
- PTK7 (protein tyrosine kinase 7 (inactive)): enables, NAS (part of Wnt signaling pathway, planar cell polarity pathway) PMID:24431302
- ENG (endoglin): enables, IPI with TGFBR1 (has input TGFBR1; part of transforming growth factor beta receptor signaling pathway; has input TGFBR2; part of transforming growth factor beta receptor signaling pathway) PMID:12015308; IDA (part of transforming growth factor beta receptor signaling pathway) PMID:18223685
- FCRL5 (Fc receptor like 5): enables, IDA (part of B cell activation; has input PLCG2; has input BTK; directly positively regulates phosphatidylinositol-4,5-bisphosphate phospholipase C activity; directly positively regulates protein tyrosine kinase activity) PMID:30107486
- CRLF2 (cytokine receptor like factor 2): enables, IDA (directly positively regulates protein tyrosine kinase activity) PMID:20974963
- RAMP1 (receptor activity modifying protein 1): enables, IDA (part of calcitonin gene-related peptide receptor signaling pathway; has input CALCRL) PMID:33602864; IDA (part of amylin receptor 1 signaling pathway; has input CALCR) PMID:35324283; IDA (part of amylin receptor 1 signaling pathway; has input CALCR) PMID:38603770; IDA (part of calcitonin gene-related peptide receptor signaling pathway; occurs in plasma membrane; has input CALCRL) PMID:9620797; 2 more
- ITGB1 (integrin subunit beta 1): enables, TAS PMID:23125415; IEA
- ROR2 (ROR family WNT receptor 2): enables, TAS (part of Wnt signaling pathway, planar cell polarity pathway) PMID:24431302; IEA
- LRP6 (LDL receptor related protein 6): enables, IDA (part of canonical Wnt signaling pathway) PMID:11029007; NAS (part of Wnt signaling pathway, planar cell polarity pathway) PMID:24431302; IEA
- NGFR (nerve growth factor receptor): enables, IDA PMID:16712417; IBA
- LY96 (lymphocyte antigen 96): enables, TAS PMID:10359581
- ITGB8 (integrin subunit beta 8): enables, ISS; IEA
- RGMB (repulsive guidance molecule BMP co-receptor b): enables, IBA
- CD8A (CD8 subunit alpha): enables, NAS PMID:11131152
- CCR5 (C-C motif chemokine receptor 5): enables, TAS PMID:10469138
- IL12RB2 (interleukin 12 receptor subunit beta 2): enables, IDA (part of interleukin-12-mediated signaling pathway; occurs in plasma membrane; directly positively regulates protein tyrosine kinase activity) PMID:8943050
- CD28 (CD28 molecule): enables, TAS PMID:9784967
- GPC4 (glypican 4): enables, NAS (part of Wnt signaling pathway, planar cell polarity pathway) PMID:24431302
- IL6ST (interleukin 6 cytokine family signal transducer): enables, IDA (part of ciliary neurotrophic factor receptor complex) PMID:11294841; IDA (part of interleukin-6-mediated signaling pathway) PMID:12829785; IDA (occurs in plasma membrane; directly positively regulates protein tyrosine kinase activity) PMID:19915009; IDA PMID:36930708; 1 more
- LIFR (LIF receptor subunit alpha): enables, IDA (part of ciliary neurotrophic factor receptor complex) PMID:11294841; IEA
- IL10RB (interleukin 10 receptor subunit beta): enables, IDA (part of interleukin-10-mediated signaling pathway; occurs in plasma membrane) PMID:16982608
- ITGB3 (integrin subunit beta 3): enables, TAS PMID:23125415; IEA

Genes annotated directly: enables, IEA (6):
- ACKR3 (atypical chemokine receptor 3)
- CD8B2 (CD8B family member 2)
- CSPG4 (chondroitin sulfate proteoglycan 4)
- KDR (kinase insert domain receptor)
- LRP4 (LDL receptor related protein 4)
- RECK (reversion inducing cysteine rich protein with kazal motifs)

Complexes and other annotated entities (1):
- CD8alpha-beta complex: enables, IDA PMID:17145893
